Organism: Homo sapiens
Source: DSigDB
Evidence: PubChem bioassay activity

Targets (5):
- THRB (thyroid hormone receptor beta): Potency 39.8107 uM
- HIF1A (hypoxia inducible factor 1 subunit alpha): Potency 44.6684 uM
- NFE2L2 (NFE2 like bZIP transcription factor 2): Potency 0.5385 uM; Ratio Potency (uM) 0.677906 uM; Potency 0.959 uM; Ratio Potency (uM) 1.07607 uM
- ESR1 (estrogen receptor 1): Ratio Potency (uM) 7.68675 uM; Potency 19.3056 uM
- AHR (aryl hydrocarbon receptor): Potency 0.1207 uM; AhR Potency (uM) 0.130369 uM; Potency 0.9576 uM; AhR Potency (uM) 1.07441 uM

Compound: Dibenz[a,h]anthracene
